Organism: Homo sapiens
Source: Harmonizome dataset HMDB Metabolites of Enzymes
Set type: metabolite
Association: protein-metabolite associations by manual literature curation
Measurement: association by literature curation

Genes (34):
- APOA4 (apolipoprotein A4)
- CPT2 (carnitine palmitoyltransferase 2)
- CD36 (CD36 molecule (CD36 blood group))
- CPT1B (carnitine palmitoyltransferase 1B)
- LIPA (lipase A, lysosomal acid type)
- PNLIPRP2 (pancreatic lipase related protein 2 (gene/pseudogene))
- DGAT2 (diacylglycerol O-acyltransferase 2)
- LIPF (lipase F, gastric type)
- PNPLA3 (patatin like domain 3, 1-acylglycerol-3-phosphate O-acyltransferase)
- PNLIP (pancreatic lipase)
- LIPG (lipase G, endothelial type)
- APOC3 (apolipoprotein C3)
- LPL (lipoprotein lipase)
- CPT1A (carnitine palmitoyltransferase 1A)
- PLB1 (phospholipase B1)
- MOGAT2 (monoacylglycerol O-acyltransferase 2)
- APOA1 (apolipoprotein A1)
- SLC27A1 (solute carrier family 27 member 1)
- MOGAT1 (monoacylglycerol O-acyltransferase 1)
- DGAT1 (diacylglycerol O-acyltransferase 1)
- MOGAT3 (monoacylglycerol O-acyltransferase 3)
- MGLL (monoglyceride lipase)
- CES1 (carboxylesterase 1)
- APOB (apolipoprotein B)
- MTTP (microsomal triglyceride transfer protein)
- LIPE (lipase E, hormone sensitive type)
- APOA5 (apolipoprotein A5)
- PNPLA4 (patatin like domain 4, phospholipase and triacylglycerol lipase)
- PNLIPRP1 (pancreatic lipase related protein 1)
- CETP (cholesteryl ester transfer protein)
- LIPC (lipase C, hepatic type)
- P4HB (prolyl 4-hydroxylase subunit beta)
- APOE (apolipoprotein E)
- CEL (carboxyl ester lipase)

Gene set: TG(14:1(9Z)/18:2(9Z,12Z)/20:5(5Z,8Z,11Z,14Z,17Z))
Link: http://www.hmdb.ca/metabolites/HMDB48088
